microRNA set: IGF1R
Species: Homo sapiens
Database: miEAA, miRTarBase mature

microRNAs (244):
hsa-miR-30a-5p, hsa-miR-223-3p, hsa-miR-3180-5p, hsa-miR-570-3p, hsa-miR-4433a-5p, hsa-miR-372-3p, hsa-miR-3919, hsa-miR-548c-3p, hsa-miR-6084, hsa-miR-302d-3p, hsa-miR-6861-3p, hsa-miR-6884-3p, hsa-miR-4701-5p, hsa-miR-635, hsa-miR-497-5p, hsa-miR-7151-5p, hsa-miR-203a-3p, hsa-miR-4643, hsa-miR-4641, hsa-miR-3941, hsa-miR-6817-3p, hsa-miR-6774-5p, hsa-miR-377-3p, hsa-miR-548bb-3p, hsa-miR-1910-3p,
hsa-miR-3662, hsa-miR-133a-3p, hsa-miR-885-5p, hsa-miR-625-5p, hsa-miR-6124, hsa-miR-1271-5p, hsa-miR-7110-3p, hsa-miR-675-3p, hsa-miR-342-3p, hsa-miR-320a-3p, hsa-miR-4670-3p, hsa-miR-122-5p, hsa-miR-1277-5p, hsa-miR-520a-5p, hsa-miR-4789-3p, hsa-miR-548d-3p, hsa-miR-190a-3p, hsa-miR-6731-5p, hsa-let-7g-5p, hsa-miR-183-5p, hsa-miR-96-5p, hsa-miR-4535, hsa-miR-494-3p, hsa-miR-3148, hsa-let-7a-5p,
hsa-miR-335-5p, hsa-let-7i-5p, hsa-miR-3613-3p, hsa-miR-492, hsa-miR-4458, hsa-miR-502-5p, hsa-miR-577, hsa-miR-488-5p, hsa-miR-484, hsa-miR-5090, hsa-miR-7157-5p, hsa-miR-373-3p, hsa-miR-125b-1-3p, hsa-miR-659-5p, hsa-miR-4755-3p, hsa-miR-7161-5p, hsa-miR-3935, hsa-miR-885-3p, hsa-miR-603, hsa-miR-1226-3p, hsa-miR-6893-5p, hsa-miR-551b-5p, hsa-miR-4655-5p, hsa-miR-192-5p, hsa-miR-6511a-5p,
hsa-miR-8060, hsa-miR-583, hsa-miR-202-3p, hsa-miR-302c-3p, hsa-miR-3617-3p, hsa-miR-5698, hsa-miR-1294, hsa-miR-8085, hsa-miR-206, hsa-miR-302e, hsa-miR-4508, hsa-miR-548u, hsa-miR-362-3p, hsa-miR-185-5p, hsa-miR-218-5p, hsa-miR-3927-3p, hsa-miR-7-5p, hsa-miR-6804-5p, hsa-miR-329-3p, hsa-miR-5001-3p, hsa-miR-8071, hsa-miR-7161-3p, hsa-miR-152-3p, hsa-miR-588, hsa-miR-7978,
hsa-miR-520d-3p, hsa-miR-522-3p, hsa-miR-520e-3p, hsa-let-7g-3p, hsa-miR-4723-5p, hsa-miR-150-3p, hsa-miR-5010-5p, hsa-miR-376c-3p, hsa-miR-181b-5p, hsa-miR-145-5p, hsa-miR-4310, hsa-miR-629-3p, hsa-miR-375-3p, hsa-miR-6745, hsa-miR-548az-5p, hsa-miR-3200-5p, hsa-miR-449c-5p, hsa-miR-486-5p, hsa-let-7a-2-3p, hsa-miR-182-5p, hsa-miR-6764-3p, hsa-miR-1253, hsa-miR-1468-3p, hsa-miR-448, hsa-miR-140-5p,
hsa-miR-16-5p, hsa-miR-4500, hsa-miR-511-3p, hsa-miR-363-5p, hsa-miR-6803-5p, hsa-miR-548t-5p, hsa-miR-548h-3p, hsa-miR-99a-5p, hsa-miR-138-5p, hsa-miR-217-5p, hsa-miR-6873-3p, hsa-miR-376a-3p, hsa-miR-4433b-5p, hsa-miR-6775-5p, hsa-miR-4800-5p, hsa-miR-3916, hsa-miR-302a-3p, hsa-miR-548n, hsa-miR-92a-3p, hsa-miR-503-5p, hsa-miR-6762-3p, hsa-miR-6740-5p, hsa-miR-520c-3p, hsa-miR-2682-5p, hsa-miR-940,
hsa-miR-98-5p, hsa-miR-125b-2-3p, hsa-miR-15b-3p, hsa-miR-33a-3p, hsa-miR-4727-5p, hsa-miR-548ac, hsa-miR-383-5p, hsa-miR-6808-5p, hsa-miR-34a-5p, hsa-miR-133b, hsa-miR-4668-5p, hsa-miR-6867-5p, hsa-miR-4456, hsa-miR-7111-5p, hsa-miR-302b-3p, hsa-miR-2467-3p, hsa-miR-6738-3p, hsa-miR-4789-5p, hsa-miR-10b-3p, hsa-let-7e-5p, hsa-miR-215-5p, hsa-miR-548ah-5p, hsa-let-7d-5p, hsa-miR-100-5p, hsa-miR-548as-3p,
hsa-miR-141-3p, hsa-miR-4299, hsa-miR-7855-5p, hsa-miR-4525, hsa-miR-4665-5p, hsa-miR-223-5p, hsa-miR-3124-3p, hsa-miR-539-5p, hsa-miR-4639-3p, hsa-miR-214-5p, hsa-miR-548z, hsa-miR-6824-3p, hsa-miR-143-3p, hsa-miR-3175, hsa-miR-5681a, hsa-miR-99b-5p, hsa-miR-194-5p, hsa-miR-224-5p, hsa-miR-125b-5p, hsa-miR-6751-5p, hsa-miR-8485, hsa-miR-224-3p, hsa-miR-5003-5p, hsa-miR-1827, hsa-miR-520b-3p,
hsa-miR-466, hsa-miR-548at-5p, hsa-miR-3646, hsa-miR-6727-5p, hsa-miR-520a-3p, hsa-miR-34a-3p, hsa-miR-5572, hsa-miR-450a-2-3p, hsa-miR-5011-5p, hsa-miR-592, hsa-miR-7109-5p, hsa-miR-3125, hsa-miR-548q, hsa-miR-1275, hsa-miR-6831-5p, hsa-miR-7-1-3p, hsa-miR-4539, hsa-miR-3609, hsa-miR-21-5p, hsa-miR-4710, hsa-miR-6770-5p, hsa-miR-518c-5p, hsa-miR-196a-5p, hsa-miR-6870-5p, hsa-miR-630,
hsa-miR-525-5p, hsa-miR-4260, hsa-miR-597-5p, hsa-miR-4511, hsa-let-7c-5p, hsa-miR-139-5p, hsa-miR-340-5p, hsa-miR-3191-5p, hsa-miR-378a-3p, hsa-miR-5586-3p, hsa-let-7f-5p, hsa-miR-3163, hsa-miR-6859-5p, hsa-miR-544a, hsa-miR-6794-3p, hsa-miR-26b-5p, hsa-let-7b-5p, hsa-miR-34b-5p, hsa-miR-4423-3p
